Set: HMELonza
Species: Homo sapiens
Database: Enrichr library Tissue Protein Expression from ProteomicsDB
Set type: proteins with high abundance in a cell line or tissue by mass spectrometry
Resource: https://www.proteomicsdb.org/

Genes (301):
ABCC10, ABHD16B, ABHD2, ADGRL1, ADTRP, AHR, AKAP3, ALS2CL, AMY2A, ANGPTL1, ANGPTL6, ANKLE1, ANKRD42, ANKRD6, APBA1, APH1B, APOBEC3F, APOL6, ARC, AREG, ARHGEF3, ARID5A, ARMC12, ASB1, ASB16,
ATG14, ATP13A4, ATP1A4, ATP8B2, ATP9B, ATXN7, AURKC, B3GNT9, B4GALNT2, BBS12, BBS2, BBS4, BCL11A, BFSP1, BICDL2, BMF, C19orf18, C3orf49, C9orf50, CACNA1I, CARD18, CCDC136, CCND2, CD86, CDC42EP5,
CDH4, CDK20, CEACAM20, CENPO, CENPW, CHADL, CHFR, COL25A1-DT, CPNE9, CTAGE1, CYP1A1, CYP4B1, DBF4B, DCX, DEDD2, DGKK, DHDH, DIXDC1, DOK4, DPP10, DPY19L3, DRC4, DRC5, DUOX1, DUSP10,
E2F2, E4F1, EFCAB3, EFNB3, EGFL7, ENC1, EPS8L3, ETAA1, EXPH5, FAM149B1, FAM167B, FANCA, FAR2, FBN3, FBXL17, FEZ1, FEZF2, FGD2, FGD5, FOXJ1, FSD2, FST, GAL, GALNT14, GARIN4,
GATA3, GCNT3, GJB1, GKAP1, GLI3, GLOD5, GPBP1, GPRIN3, GRIA2, GRIA4, GRM3, GXYLT2, HBEGF, HCN3, HIVEP3, HPS1, HPSE2, HS3ST1, IFITM5, IFT80, IGDCC3, IGFL2, IGSF22, IL18RAP, IL1A,
IL1B, IL1R2, INSRR, IRX1, IRX2, IRX4, ISLR2, ITIH6, ITM2A, IZUMO3, KANSL1L, KCTD20, KCTD9, KIF9, KLF4, KLHL8, KLK5, KRABD3, KRT24, KRT3, LEPROT, LINC01549, LNX2, LONRF2, LRRC63,
MAGEF1, MAGI2, MAPK8IP3, MARVELD3, MBTPS2, MEPE, MMP15, MMP27, MT1L, MTMR8, MYCBPAP, MZT2A, NEU2, NFATC1, NFE2L1, NPR1, OR4E2, OR52I1, OR5AC1, ORAI2, ORAI3, OTUB2, PADI3, PAPOLB, PARP11,
PAX1, PCDH10, PCDH15, PCDHA9, PCDHGA3, PCDHGB3, PCSK2, PDE6C, PDIA2, PDP2, PDZRN4, PEG3, PEX39, PFKFB4, PGAM4, PHETA1, PIGZ, PITX2, PLCH2, PLEKHG5, PLK3, PM20D1, PMFBP1, PNLIPRP3, POLL,
PPP1R2P1, PPP2R3B, PRTG, PTGS2, PTPRD, RAB15, RAB39A, RALYL, RASGRF1, RBPJL, REXO6P, RHOD, RNF135, RPS6KC1, RRAGB, RTL8A, SACK1F, SDK2, SENP2, SESN1, SH2D5, SHC4, SHOC1, SHOX, SIGLEC8,
SLC10A2, SLC16A12, SLC1A6, SLC24A4, SLC25A51, SLC36A1, SLC36A4, SLC38A7, SLC38A9, SLC4A5, SMAD1, SMYD1, SNAP47, SNX10, SOCS4, SPRY2, SRPX, ST18, STX1A, SULT1C3, SV2C, SYCP2L, SYN1, SYNDIG1, SYNPO2L,
SYT10, SYT5, SYTL5, TAB3, TATDN2, TBC1D16, TCEAL1, TDRD1, TFPI2, TGFA, TGIF1, THSD7B, TIFA, TLNRD1, TM2D2, TNKS2, TNR, TOB2, TPTE, TRAF3, TRPC3, TRPV6, TSSK4, TTBK1, TTC6,
TTLL2, TTTY10, UNC13C, UPF3A, USH1G, USH2A, UST, VN1R5, WNK4, YPEL1, ZBTB1, ZBTB42, ZC2HC1B, ZFP28, ZMYM1, ZNF195, ZNF250, ZNF287, ZNF44, ZNF460, ZNF468, ZNF526, ZNF548, ZNF668, ZNF8,
ZNF91
